Colon_Protiva09_31genes
Homo sapiens, GeneSigDB

Table 3. Inflammatory signaling and immune response genes that were down-regulated following estrogen administration

Tissue: Colon
Study organism: Human
Platform: Illumina HumanWG 6 V2
Source paper: PMID 19139017, Table31

Genes (24):
- AL662842.1
- C1QA (complement C1q A chain)
- C1QB (complement C1q B chain)
- C1QC (complement C1q C chain)
- C2 (complement C2)
- CCL24 (C-C motif chemokine ligand 24)
- CCL4 (C-C motif chemokine ligand 4)
- CCL5 (C-C motif chemokine ligand 5)
- CD74 (CD74 molecule)
- CXCR4 (C-X-C motif chemokine receptor 4)
- FOS (Fos proto-oncogene, AP-1 transcription factor subunit)
- HLA-DMA (major histocompatibility complex, class II, DM alpha)
- HLA-DMB (major histocompatibility complex, class II, DM beta)
- HLA-DPA1 (major histocompatibility complex, class II, DP alpha 1)
- HLA-DPB1 (major histocompatibility complex, class II, DP beta 1)
- HLA-DQA1 (major histocompatibility complex, class II, DQ alpha 1)
- HLA-DQB1 (major histocompatibility complex, class II, DQ beta 1)
- HLA-DRA (major histocompatibility complex, class II, DR alpha)
- HLA-DRB1 (major histocompatibility complex, class II, DR beta 1)
- HLA-DRB4 (major histocompatibility complex, class II, DR beta 4)
- HLA-DRB5 (major histocompatibility complex, class II, DR beta 5)
- HLA-E (major histocompatibility complex, class I, E)
- PIK3CG (phosphatidylinositol-4,5-bisphosphate 3-kinase catalytic subunit gamma)
- PLCG2 (phospholipase C gamma 2)
